microRNA: gga-miR-551-5p
Species: Gallus gallus
Database: miRDB v6.0
Method: targets predicted by MirTarget, scored from 50 to 100; a score above 80 is most likely real

Predicted targets, score 80 to 90 (129):
- ABHD18 (abhydrolase domain containing 18)
- ACER3 (alkaline ceramidase 3)
- ADAMTS17 (ADAM metallopeptidase with thrombospondin type 1 motif 17)
- ADAMTS19 (ADAM metallopeptidase with thrombospondin type 1 motif, 19)
- ADAMTS9 (ADAM metallopeptidase with thrombospondin type 1 motif 9)
- ADRA2C (adrenoceptor alpha 2C)
- AGMO (alkylglycerol monooxygenase)
- ANKHD1 (ankyrin repeat and KH domain containing 1)
- AP1G1 (adaptor related protein complex 1 gamma 1 subunit)
- AQP5 (aquaporin 5)
- BEND4 (BEN domain containing 4)
- BIRC6 (baculoviral IAP repeat containing 6)
- BRD1 (bromodomain containing 1)
- C1orf198 (C1orf198 homolog)
- CALCR (calcitonin receptor)
- CBX3 (chromobox 3)
- CBX8 (chromobox 8)
- CCNY (cyclin Y)
- CD36 (CD36 molecule)
- CDC50A (cell division cycle 50 P4-ATPase accessory subunit A)
- CDH11 (cadherin 11)
- CEP350 (centrosomal protein 350)
- CHD9 (chromodomain helicase DNA binding protein 9)
- CLOCK (clock circadian regulator)
- CLPX (caseinolytic mitochondrial matrix peptidase chaperone subunit)
- CNTNAP4 (contactin associated protein 4)
- COL21A1 (collagen type XXI alpha 1 chain)
- COPB2 (coatomer protein complex subunit beta 2)
- CUL3 (cullin 3)
- DLG5 (discs large MAGUK scaffold protein 5)
- DNAJB11 (DnaJ heat shock protein family (Hsp40) member B11)
- DPF3 (double PHD fingers 3)
- DSTN (destrin, actin depolymerizing factor)
- EIF4E (eukaryotic translation initiation factor 4E)
- ELL2 (elongation factor for RNA polymerase II 2)
- EPYC (epiphycan)
- ERCC6 (ERCC excision repair 6, chromatin remodeling factor)
- FAM46D (family with sequence similarity 46 member D)
- FBXL14 (F-box and leucine rich repeat protein 14)
- FBXL17 (F-box and leucine rich repeat protein 17)
- FBXL21 (F-box and leucine rich repeat protein 21)
- FBXO11 (F-box protein 11)
- FN3K (fructosamine 3 kinase)
- FUT9 (fucosyltransferase 9)
- GLRX5 (glutaredoxin 5)
- GRPEL1 (GrpE like 1, mitochondrial)
- HECW2 (HECT, C2 and WW domain containing E3 ubiquitin protein ligase 2)
- HNRNPLL (heterogeneous nuclear ribonucleoprotein L like)
- HOXD8 (homeobox D8)
- INO80D (INO80 complex subunit D)
- INPP5A (inositol polyphosphate-5-phosphatase A)
- ITGB6 (integrin subunit beta 6)
- JAG2 (jagged canonical Notch ligand 2)
- KIAA1549 (KIAA1549)
- KIF26B (kinesin family member 26B)
- KMT2C (lysine methyltransferase 2C)
- KMT5B (lysine methyltransferase 5B)
- LARGE1 (LARGE xylosyl- and glucuronyltransferase 1)
- LMBRD2 (LMBR1 domain containing 2)
- LOC101747500 (granulocyte-macrophage colony-stimulating factor receptor subunit alpha-like)
- LOC121106448 (SLIT and NTRK like family member 2)
- LRP5 (LDL receptor related protein 5)
- LSM14A (LSM14A, mRNA processing body assembly factor)
- MAN1A2 (mannosidase alpha class 1A member 2)
- MANSC1 (MANSC domain containing 1)
- MAP3K7CL (MAP3K7 C-terminal like)
- MAP3K9 (mitogen-activated protein kinase kinase kinase 9)
- MARK1 (microtubule affinity regulating kinase 1)
- MGAT4B (alpha-1,3-mannosyl-glycoprotein 4-beta-N-acetylglucosaminyltransferase B)
- MICU2 (mitochondrial calcium uptake 2)
- MITF (melanocyte inducing transcription factor)
- MTMR10 (myotubularin related protein 10)
- MTX3 (metaxin 3)
- NAA35 (N(alpha)-acetyltransferase 35, NatC auxiliary subunit)
- NADK2 (NAD kinase 2, mitochondrial)
- NDUFS4 (NADH:ubiquinone oxidoreductase subunit S4)
- NECAB3 (N-terminal EF-hand calcium binding protein 3)
- NEDD4L (NEDD4 like E3 ubiquitin protein ligase)
- NOL4 (nucleolar protein 4)
- NRP2 (neuropilin 2)
- NRXN3 (neurexin 3)
- NUDT14 (nudix hydrolase 14)
- NUMB (NUMB, endocytic adaptor protein)
- OGN (osteoglycin)
- OSBPL8 (oxysterol binding protein like 8)
- PAWR (pro-apoptotic WT1 regulator)
- PGAP1 (post-GPI attachment to proteins 1)
- PIRT (phosphoinositide interacting regulator of transient receptor potential channels)
- PLCXD2 (phosphatidylinositol specific phospholipase C X domain containing 2)
- PLPPR5 (phospholipid phosphatase related 5)
- POLK (DNA polymerase kappa)
- PRR16 (proline rich 16)
- PRRG1 (proline rich and Gla domain 1)
- PRTFDC1 (phosphoribosyl transferase domain containing 1)
- PRTG (protogenin)
- PURA (purine rich element binding protein A)
- PXDN (peroxidasin)
- RAB3B (RAB3B, member RAS oncogene family)
- RAB8B (RAB8B, member RAS oncogene family)
- REEP2 (receptor accessory protein 2)
- RHBDL3 (rhomboid like 3)
- SAXO6 (stabilizer of axonemal microtubules 6)
- SERPIND1 (serpin family D member 1)
- SETD7 (SET domain containing lysine methyltransferase 7)
- SH2D4B (SH2 domain containing 4B)
- SH3KBP1 (SH3 domain containing kinase binding protein 1)
- SIPA1L2 (signal induced proliferation associated 1 like 2)
- SLC22A23 (solute carrier family 22 member 23)
- SLC30A4 (solute carrier family 30 member 4)
- SLC44A5 (solute carrier family 44 member 5)
- SLC6A6 (solute carrier family 6 member 6)
- SLC8A1 (solute carrier family 8 member A1)
- SPTSSBL (serine palmitoyltransferase small subunit B-like)
- SURF4 (surfeit 4)
- TDRD15 (tudor domain containing 15)
- TGFBRAP1 (transforming growth factor beta receptor associated protein 1)
- TMEM161B (transmembrane protein 161B)
- TMEM184C (transmembrane protein 184C)
- TOMM70 (translocase of outer mitochondrial membrane 70)
- TRIB2 (tribbles pseudokinase 2)
- TRIM8 (tripartite motif containing 8)
- UBR2 (ubiquitin protein ligase E3 component n-recognin 2)
- USP9 (ubiquitin specific peptidase 9)
- XKR6 (XK related 6)
- ZBTB2 (zinc finger and BTB domain containing 2)
- ZBTB20 (zinc finger and BTB domain containing 20)
- ZBTB34 (zinc finger and BTB domain containing 34)
- ZCCHC2 (zinc finger CCHC-type containing 2)
- ZNF704 (zinc finger protein 704)

Predicted targets, score 90 to 100 (74):
- PTPN11 (protein tyrosine phosphatase non-receptor type 11)
- COL15A1 (collagen type XV alpha 1 chain)
- PHC3 (polyhomeotic homolog 3)
- JAG1 (jagged canonical Notch ligand 1)
- PTBP2 (polypyrimidine tract binding protein 2)
- ORAOV1 (oral cancer overexpressed 1)
- MAP4K3 (mitogen-activated protein kinase kinase kinase kinase 3)
- MCTP2 (multiple C2 and transmembrane domain containing 2)
- RICTOR (RPTOR independent companion of MTOR complex 2)
- SNX10 (sorting nexin 10)
- SDHD (succinate dehydrogenase complex subunit D)
- PAPD4 (poly(A) RNA polymerase D4, non-canonical)
- LRRC8D (leucine rich repeat containing 8 family member D)
- LOC107051846 (uncharacterized LOC107051846)
- STRBP (spermatid perinuclear RNA binding protein)
- GALNT7 (polypeptide N-acetylgalactosaminyltransferase 7)
- KDM7A (lysine demethylase 7A)
- FAM120C (family with sequence similarity 120C)
- SEMA5B (semaphorin 5B)
- TFAP2B (transcription factor AP-2 beta)
- SYK (spleen associated tyrosine kinase)
- HOXD13 (homeobox D13)
- ABCG5 (ATP binding cassette subfamily G member 5)
- UBE2E2 (ubiquitin conjugating enzyme E2 E2)
- DCTD (dCMP deaminase)
- PKNOX1 (PBX/knotted 1 homeobox 1)
- FNDC3B (fibronectin type III domain containing 3B)
- ADAMTS5 (ADAM metallopeptidase with thrombospondin type 1 motif 5)
- PTPRZ1 (protein tyrosine phosphatase, receptor type Z1)
- HIPK3 (homeodomain interacting protein kinase 3)
- PCDH17 (protocadherin 17)
- KCNK9 (potassium two pore domain channel subfamily K member 9)
- ITPK1 (inositol-tetrakisphosphate 1-kinase)
- KLF12 (Kruppel-like factor 12)
- PPP1R15B (protein phosphatase 1 regulatory subunit 15B)
- RALGPS2 (Ral GEF with PH domain and SH3 binding motif 2)
- RWDD3 (RWD domain containing 3)
- SH3PXD2A (SH3 and PX domains 2A)
- RAP2A (RAP2A, member of RAS oncogene family)
- PANK3 (pantothenate kinase 3)
- MSL2 (MSL complex subunit 2)
- MFAP3L (microfibrillar associated protein 3 like)
- NHLRC3 (NHL repeat containing 3)
- CAB39 (calcium binding protein 39)
- GPCPD1 (glycerophosphocholine phosphodiesterase 1)
- PDLIM5 (PDZ and LIM domain 5)
- RSBN1L (round spermatid basic protein 1 like)
- LPP (LIM domain containing preferred translocation partner in lipoma)
- NOVA1 (NOVA alternative splicing regulator 1)
- UBE2D3 (ubiquitin conjugating enzyme E2 D3)
- FRS2 (fibroblast growth factor receptor substrate 2)
- AFTPH (aftiphilin)
- BMPR2 (bone morphogenetic protein receptor type 2)
- CPE (carboxypeptidase E)
- MPP6 (membrane palmitoylated protein 6)
- RAB11A (RAB11A, member RAS oncogene family)
- COBL (cordon-bleu WH2 repeat protein)
- SULT4A1 (sulfotransferase family 4A member 1)
- SEL1L (SEL1L ERAD E3 ligase adaptor subunit)
- CCSER1 (coiled-coil serine rich protein 1)
- EOLA1 (endothelium and lymphocyte associated ASCH 1)
- NTRK2 (neurotrophic receptor tyrosine kinase 2)
- EPS8 (epidermal growth factor receptor pathway substrate 8)
- PABPC1 (poly(A) binding protein cytoplasmic 1)
- UBXN4 (UBX domain protein 4)
- GIGYF2 (GRB10 interacting GYF protein 2)
- ZNRF2 (zinc and ring finger 2)
- NBEAL1 (neurobeachin like 1)
- GLTSCR1L (GLTSCR1 like)
- GABRG1 (gamma-aminobutyric acid type A receptor gamma1 subunit)
- ZEB1 (zinc finger E-box binding homeobox 1)
- FUBP3 (far upstream element binding protein 3)
- ZC3H12C (zinc finger CCCH-type containing 12C)
- FGFR2 (fibroblast growth factor receptor 2)

Transcript models since retired from RefSeq, score 80 or more (191):
XM_003642990, XM_003642995, XM_004935284, XM_004935286, XM_004937318, XM_004937324, XM_004937583, XM_004937722, XM_004937723, XM_004937725, XM_004937731, XM_004938375, XM_004940143, XM_004942264, XM_004942673, XM_004947639, XM_004947640, XM_004947641, XM_004949695, XM_015275987, XM_015276011, XM_015276233, XM_015276235, XM_015276240, XM_015276304,
XM_015276310, XM_015276527, XM_015276826, XM_015277214, XM_015277216, XM_015277222, XM_015277346, XM_015277389, XM_015277390, XM_015277392, XM_015277735, XM_015278173, XM_015278174, XM_015278175, XM_015278176, XM_015278177, XM_015278178, XM_015278179, XM_015278182, XM_015278183, XM_015278277, XM_015278278, XM_015278958, XM_015279419, XM_015279420,
XM_015279477, XM_015279485, XM_015280152, XM_015280154, XM_015280157, XM_015280165, XM_015280166, XM_015280167, XM_015280168, XM_015280169, XM_015280175, XM_015280177, XM_015280178, XM_015280179, XM_015280180, XM_015280182, XM_015280251, XM_015280252, XM_015280879, XM_015280885, XM_015281222, XM_015281223, XM_015281224, XM_015281226, XM_015281227,
XM_015281228, XM_015281229, XM_015281230, XM_015281305, XM_015281573, XM_015281844, XM_015281845, XM_015281846, XM_015282315, XM_015282317, XM_015282318, XM_015282319, XM_015283165, XM_015283220, XM_015283438, XM_015283439, XM_015283441, XM_015283442, XM_015283443, XM_015283444, XM_015283445, XM_015283446, XM_015283447, XM_015283448, XM_015283449,
XM_015283450, XM_015283761, XM_015283762, XM_015283763, XM_015283765, XM_015283846, XM_015283899, XM_015283900, XM_015283921, XM_015283993, XM_015284394, XM_015284396, XM_015284397, XM_015284398, XM_015284534, XM_015285386, XM_015286922, XM_015286924, XM_015286943, XM_015287408, XM_015287409, XM_015287410, XM_015287411, XM_015287413, XM_015287415,
XM_015287416, XM_015287417, XM_015287418, XM_015287421, XM_015287423, XM_015287424, XM_015287426, XM_015287427, XM_015287428, XM_015287429, XM_015287430, XM_015287440, XM_015287441, XM_015287492, XM_015288047, XM_015288794, XM_015288799, XM_015288805, XM_015288813, XM_015289009, XM_015289010, XM_015289489, XM_015289919, XM_015289920, XM_015290287,
XM_015290495, XM_015290496, XM_015290497, XM_015290534, XM_015290737, XM_015290738, XM_015290742, XM_015291223, XM_015291435, XM_015291436, XM_015291438, XM_015291439, XM_015291440, XM_015291661, XM_015291765, XM_015292092, XM_015292379, XM_015292386, XM_015292523, XM_015292524, XM_015293097, XM_015293210, XM_015293930, XM_015295787, XM_015295788,
XM_015296399, XM_015296400, XM_015296401, XM_015296402, XM_015297496, XM_015298004, XM_015299566, XM_015299571, XM_015300914, XM_015300937, XM_015301418, XM_417690, XM_420680, XM_421964, XM_422176, XM_422352
